fungal-type cell wall polysaccharide metabolic process
Aspergillus nidulans FGSC A4, Gene Ontology annotations

The chemical reactions and pathways involving the polysaccharides which make up the fungal-type cell wall.

Identifier: GO:0071966
Parent terms: is a cell wall polysaccharide metabolic process; part of fungal-type cell wall organization or biogenesis
Child terms with annotated genes: fungal-type cell wall polysaccharide biosynthetic process (10); fungal-type cell wall beta-glucan metabolic process (11)
Aspect: biological process
Evidence codes: IBA biological aspect of ancestor

Genes annotated directly (2):
- ANIA_07871 (glycoside hydrolase family 128 protein): involved in, IBA
- ANIA_03925 (glycoside hydrolase family 128 protein): involved in, IBA

Further genes annotated to more specific terms (14):
ags1, ags2, ANIA_01332, ANIA_03729, ANIA_03730, ANIA_07511, ANIA_08846, ANIA_08947, ANIA_11152, cwh41, exg1, exgB, gel1, gel2
